microRNA set: MALAT1
Species: Homo sapiens
Database: miEAA, NPInter mature

microRNAs (335):
hsa-miR-1-3p hsa-miR-106a-3p hsa-miR-106b-3p hsa-miR-10a-3p hsa-miR-1224-3p hsa-miR-1229-3p hsa-miR-1243 hsa-miR-1244 hsa-miR-1249-3p hsa-miR-1251-5p hsa-miR-1252-5p hsa-miR-1255b-2-3p hsa-miR-125a-3p hsa-miR-125b-5p hsa-miR-126-3p hsa-miR-127-5p hsa-miR-1271-3p hsa-miR-129-2-3p hsa-miR-129-5p hsa-miR-1306-3p hsa-miR-130a-3p hsa-miR-132-3p hsa-miR-1323 hsa-miR-133b hsa-miR-134-5p
hsa-miR-135b-5p hsa-miR-136-3p hsa-miR-138-2-3p hsa-miR-139-3p hsa-miR-140-3p hsa-miR-141-3p hsa-miR-142-3p hsa-miR-143-3p hsa-miR-144-3p hsa-miR-145-3p hsa-miR-146a-3p hsa-miR-146b-5p hsa-miR-149-3p hsa-miR-151a-3p hsa-miR-152-3p hsa-miR-154-3p hsa-miR-155-3p hsa-miR-15b-5p hsa-miR-16-1-3p hsa-miR-17-3p hsa-miR-181b-3p hsa-miR-182-3p hsa-miR-185-3p hsa-miR-186-3p hsa-miR-188-3p
hsa-miR-18a-3p hsa-miR-18b-5p hsa-miR-1913 hsa-miR-192-3p hsa-miR-193b-3p hsa-miR-195-3p hsa-miR-199a-5p hsa-miR-199b-5p hsa-miR-19b-1-5p hsa-miR-19b-2-5p hsa-miR-200a-5p hsa-miR-200b-5p hsa-miR-200c-3p hsa-miR-202-3p hsa-miR-203b-3p hsa-miR-204-3p hsa-miR-205-5p hsa-miR-206 hsa-miR-208a-3p hsa-miR-208b-3p hsa-miR-20b-3p hsa-miR-21-3p hsa-miR-211-3p hsa-miR-2115-3p hsa-miR-212-5p
hsa-miR-214-5p hsa-miR-215-5p hsa-miR-216a-3p hsa-miR-217-5p hsa-miR-218-1-3p hsa-miR-219a-5p hsa-miR-22-3p hsa-miR-221-3p hsa-miR-223-3p hsa-miR-224-5p hsa-miR-23a-3p hsa-miR-23b-3p hsa-miR-23c hsa-miR-25-3p hsa-miR-28-3p hsa-miR-296-3p hsa-miR-299-3p hsa-miR-29a-5p hsa-miR-29b-1-5p hsa-miR-29b-2-5p hsa-miR-300 hsa-miR-301a-3p hsa-miR-301b-3p hsa-miR-302a-3p hsa-miR-302b-3p
hsa-miR-302d-3p hsa-miR-302e hsa-miR-3064-3p hsa-miR-30b-3p hsa-miR-30d-3p hsa-miR-30e-3p hsa-miR-31-5p hsa-miR-3116 hsa-miR-3118 hsa-miR-3129-5p hsa-miR-3139 hsa-miR-3142 hsa-miR-3167 hsa-miR-3184-3p hsa-miR-320b hsa-miR-320c hsa-miR-320d hsa-miR-323a-3p hsa-miR-324-3p hsa-miR-326 hsa-miR-328-3p hsa-miR-329-3p hsa-miR-330-3p hsa-miR-331-3p hsa-miR-335-3p
hsa-miR-338-3p hsa-miR-339-5p hsa-miR-33a-3p hsa-miR-33b-3p hsa-miR-340-5p hsa-miR-342-3p hsa-miR-346 hsa-miR-34a-3p hsa-miR-34b-3p hsa-miR-34c-5p hsa-miR-3529-5p hsa-miR-3606-3p hsa-miR-3613-3p hsa-miR-3614-3p hsa-miR-362-5p hsa-miR-363-5p hsa-miR-365a-3p hsa-miR-365b-3p hsa-miR-3663-5p hsa-miR-3664-3p hsa-miR-367-3p hsa-miR-3678-3p hsa-miR-3681-3p hsa-miR-3686 hsa-miR-369-3p
hsa-miR-370-3p hsa-miR-371a-3p hsa-miR-372-3p hsa-miR-373-3p hsa-miR-374a-3p hsa-miR-374b-3p hsa-miR-374c-5p hsa-miR-376a-3p hsa-miR-376b-3p hsa-miR-376c-3p hsa-miR-377-3p hsa-miR-378a-5p hsa-miR-378b hsa-miR-378c hsa-miR-378d hsa-miR-378e hsa-miR-378f hsa-miR-378h hsa-miR-378i hsa-miR-379-3p hsa-miR-381-3p hsa-miR-382-5p hsa-miR-384 hsa-miR-3926 hsa-miR-3941
hsa-miR-409-5p hsa-miR-410-3p hsa-miR-412-3p hsa-miR-422a hsa-miR-423-5p hsa-miR-424-5p hsa-miR-425-5p hsa-miR-4262 hsa-miR-4273 hsa-miR-4288 hsa-miR-429 hsa-miR-4295 hsa-miR-4306 hsa-miR-4319 hsa-miR-433-3p hsa-miR-4420 hsa-miR-4421 hsa-miR-4429 hsa-miR-4436b-3p hsa-miR-4458 hsa-miR-449a hsa-miR-449b-3p hsa-miR-4500 hsa-miR-4511 hsa-miR-452-3p
hsa-miR-4524a-3p hsa-miR-4524b-5p hsa-miR-455-3p hsa-miR-4633-5p hsa-miR-4640-3p hsa-miR-4643 hsa-miR-4644 hsa-miR-4647 hsa-miR-4653-3p hsa-miR-4666b hsa-miR-4667-3p hsa-miR-4668-3p hsa-miR-4676-3p hsa-miR-4691-5p hsa-miR-4699-3p hsa-miR-4703-3p hsa-miR-4717-5p hsa-miR-4724-3p hsa-miR-4728-3p hsa-miR-4735-5p hsa-miR-4739 hsa-miR-4753-3p hsa-miR-4758-3p hsa-miR-4766-3p hsa-miR-4770
hsa-miR-4782-5p hsa-miR-4799-3p hsa-miR-485-3p hsa-miR-487a-3p hsa-miR-487b-3p hsa-miR-488-3p hsa-miR-489-3p hsa-miR-490-3p hsa-miR-491-3p hsa-miR-493-5p hsa-miR-494-3p hsa-miR-495-3p hsa-miR-497-3p hsa-miR-499a-3p hsa-miR-5003-3p hsa-miR-5004-3p hsa-miR-500b-5p hsa-miR-501-3p hsa-miR-502-5p hsa-miR-503-3p hsa-miR-506-3p hsa-miR-508-3p hsa-miR-512-3p hsa-miR-513a-3p hsa-miR-513b-5p
hsa-miR-513c-3p hsa-miR-515-3p hsa-miR-5187-3p hsa-miR-518a-5p hsa-miR-5195-3p hsa-miR-5196-3p hsa-miR-519d-3p hsa-miR-520a-5p hsa-miR-520b-3p hsa-miR-520c-3p hsa-miR-520d-5p hsa-miR-520e-3p hsa-miR-520f-3p hsa-miR-525-3p hsa-miR-526b-3p hsa-miR-527 hsa-miR-532-3p hsa-miR-539-3p hsa-miR-542-3p hsa-miR-543 hsa-miR-544a hsa-miR-548a-3p hsa-miR-548a-5p hsa-miR-548ak hsa-miR-548am-3p
hsa-miR-548aq-3p hsa-miR-548ar-3p hsa-miR-548as-3p hsa-miR-548au-3p hsa-miR-548az-3p hsa-miR-548b-3p hsa-miR-548c-3p hsa-miR-548d-3p hsa-miR-548e-3p hsa-miR-548g-3p hsa-miR-548h-5p hsa-miR-548i hsa-miR-548j-5p hsa-miR-548o-3p hsa-miR-548w hsa-miR-548y hsa-miR-558 hsa-miR-5583-3p hsa-miR-559 hsa-miR-5590-3p hsa-miR-5682 hsa-miR-5688 hsa-miR-5700 hsa-miR-5704 hsa-miR-576-3p
hsa-miR-582-3p hsa-miR-589-3p hsa-miR-590-3p hsa-miR-605-5p hsa-miR-608 hsa-miR-6088 hsa-miR-6129 hsa-miR-613 hsa-miR-639 hsa-miR-647 hsa-miR-6504-3p hsa-miR-6506-5p hsa-miR-6507-3p hsa-miR-655-3p hsa-miR-665 hsa-miR-668-3p hsa-miR-670-5p hsa-miR-6717-5p hsa-miR-6835-3p hsa-miR-6866-3p hsa-miR-6884-5p hsa-miR-6893-3p hsa-miR-7-2-3p hsa-miR-708-3p hsa-miR-7153-5p
hsa-miR-874-3p hsa-miR-876-5p hsa-miR-877-3p hsa-miR-892c-3p hsa-miR-9-5p hsa-miR-92a-1-5p hsa-miR-92b-3p hsa-miR-93-3p hsa-miR-944 hsa-miR-96-5p
